Spinal rigidity
Homo sapiens, DisGeNET, all sources

UMLS: C1858025
Class: Finding

Score 0.1 to 0.3 (55):
- ACTA1 (actin alpha 1, skeletal muscle)
- ACVR1 (activin A receptor type 1)
- CAPN3 (calpain 3)
- CAV1 (caveolin 1)
- CFL2 (cofilin 2)
- CHAT (choline O-acetyltransferase)
- COL6A1 (collagen type VI alpha 1 chain)
- COL6A2 (collagen type VI alpha 2 chain)
- COL6A3 (collagen type VI alpha 3 chain)
- COL12A1 (collagen type XII alpha 1 chain)
- COL13A1 (collagen type XIII alpha 1 chain)
- DES (desmin)
- EMD (emerin)
- FKTN (fukutin)
- FHL1 (four and a half LIM domains 1)
- FOS (Fos proto-oncogene, AP-1 transcription factor subunit)
- HSPG2 (heparan sulfate proteoglycan 2)
- LMNA (lamin A/C)
- MYBPC1 (myosin binding protein C1)
- MYH7 (myosin heavy chain 7)
- MYO9A (myosin IXA)
- NEB (nebulin)
- PPARG (peroxisome proliferator activated receptor gamma)
- SLC18A3 (solute carrier family 18 member A3)
- SLC25A1 (solute carrier family 25 member 1)
- SNAP25 (synaptosome associated protein 25)
- VAMP1 (vesicle associated membrane protein 1)
- TPM2 (tropomyosin 2)
- TPM3 (tropomyosin 3)
- TTN (titin)
- DYSF (dysferlin)
- TRIP4 (thyroid hormone receptor interactor 4)
- BAG3 (BAG cochaperone 3)
- KLHL41 (kelch like family member 41)
- AGPAT2 (1-acylglycerol-3-phosphate O-acyltransferase 2)
- POMT1 (protein O-mannosyltransferase 1)
- SYNE2 (spectrin repeat containing nuclear envelope protein 2)
- SYNE1 (spectrin repeat containing nuclear envelope protein 1)
- TOR1AIP1 (torsin 1A interacting protein 1)
- BSCL2 (BSCL2 lipid droplet biogenesis associated, seipin)
- POMT2 (protein O-mannosyltransferase 2)
- SEPSECS (Sep (O-phosphoserine) tRNA:Sec (selenocysteine) tRNA synthase)
- INPP5K (inositol polyphosphate-5-phosphatase K)
- LMOD3 (leiomodin 3)
- SELENON (selenoprotein N)
- SLC5A7 (solute carrier family 5 member 7)
- TMEM43 (transmembrane protein 43)
- MYPN (myopalladin)
- ORAI1 (ORAI calcium release-activated calcium modulator 1)
- MGME1 (mitochondrial genome maintenance exonuclease 1)
- SYT2 (synaptotagmin 2)
- CAVIN1 (caveolae associated protein 1)
- KY (kyphoscoliosis peptidase)
- AGRN (agrin)
- KBTBD13 (kelch repeat and BTB domain containing 13)
